sensitive to formamide (part 2 of 3)
Schizosaccharomyces pombe, PomBase single-locus phenotype annotations

A phenotype observed in the vegetative growth phase of the life cycle in which cells show increased sensitivity to formamide. Cells stop growing (and may die) at a concentration of formamide that allows wild type cells to grow.

Identifier: FYPO:0000785
Synonyms: hypersensitive to formamide; sensitive to formamide during vegetative growth
Parent terms: is a increased sensitivity to chemical during vegetative growth

Genes whose perturbation gives this phenotype, continued:
- cho2: cho2delta (deletion, cell growth assay) PMID:37787768
- rps1501: rps1501delta (deletion, cell growth assay) PMID:37787768
- pht1: pht1delta (deletion, cell growth assay) PMID:34984977; pht1delta (deletion, cell growth assay) PMID:37787768
- pgl1: pgl1delta (deletion, cell growth assay) PMID:37787768
- hem14: hem14delta (deletion, cell growth assay) PMID:37787768
- ppr1 (PPR repeat-containing protein Ppr1): ppr1delta (deletion, cell growth assay) PMID:37787768
- deg1: deg1delta (deletion, cell growth assay) PMID:37787768
- efr3: efr3delta (deletion, cell growth assay) PMID:37787768
- ilv5: ilv5delta (deletion, cell growth assay) PMID:37787768
- qcr2: qcr2delta (deletion, cell growth assay) PMID:37787768
- ept1: ept1delta (deletion, cell growth assay) PMID:37787768
- pfd1: pfd1delta (deletion, cell growth assay) PMID:37787768
- pet117: pet117delta (deletion, cell growth assay) PMID:37787768
- SPOM_SPAC1805.14: SPAC1805.14delta (deletion, cell growth assay) PMID:37787768
- SPOM_SPAC607.02C: SPAC607.02cdelta (deletion, cell growth assay) PMID:37787768
- rpl1801 (60S ribosomal protein L18): rpl1801delta (deletion, cell growth assay) PMID:37787768
- rpl3703: rpl3703delta (deletion, cell growth assay) PMID:37787768
- dhm1: dhm1delta (deletion, cell growth assay) PMID:37787768
- sdu1: sdu1delta (deletion, cell growth assay) PMID:37787768
- pha2: pha2delta (deletion, cell growth assay) PMID:37787768
- thi201 (phosphomethylpyrimidine kinase Thi201): thi201delta (deletion, cell growth assay) PMID:37787768
- arf6: arf6delta (deletion, cell growth assay) PMID:37787768
- dbl2 (DNA recombination protein Dbl2): dbl2delta (deletion, cell growth assay) PMID:34984977; dbl2delta (deletion, cell growth assay) PMID:37787768
- pabp (major poly(A) binding protein Pabp/Pab1): pabpdelta (deletion, cell growth assay) PMID:37787768
- tea1: tea1delta (deletion, cell growth assay) PMID:37787768
- rps2801: rps2801delta (deletion, cell growth assay) PMID:37787768
- iec1: iec1delta (deletion, cell growth assay) PMID:37787768; iec1delta (deletion, cell growth assay) PMID:19933844
- bud23: bud23delta (deletion, cell growth assay) PMID:37787768
- did2: did2delta (deletion, cell growth assay) PMID:37787768
- rps3001: rps3001delta (deletion, cell growth assay) PMID:37787768
- rpl3801: rpl3801delta (deletion, cell growth assay) PMID:37787768
- cwf16: cwf16delta (deletion, cell growth assay) PMID:29162938
- mug24: mug24delta (deletion, cell growth assay) PMID:37787768
- ade5: ade5delta (deletion, cell growth assay) PMID:37787768
- mrpl1: mrpl1delta (deletion, cell growth assay) PMID:34984977; mrpl1delta (deletion, cell growth assay) PMID:37787768
- SPOM_SPBP23A10.17 (uncharacterized protein): SPBP23A10.17delta (deletion, cell growth assay) PMID:37787768
- apl4: apl4delta (deletion, cell growth assay) PMID:37787768
- sdo1: sdo1delta (deletion, cell growth assay) PMID:37787768
- dml1 (GTPase dml1): dml1delta (deletion, cell growth assay) PMID:37787768
- vps71: vps71delta (deletion, cell growth assay) PMID:37787768
- thi4: thi4delta (deletion, cell growth assay) PMID:37787768
- mpc2: mpc2delta (deletion, cell growth assay) PMID:37787768
- cdc5: cdc5-120 (unknown, Not assayed or wild type, cell growth assay) PMID:29162938
- rps401: rps401delta (deletion, cell growth assay) PMID:37787768
- wbp4: wbp4delta (deletion, cell growth assay) PMID:37787768
- csi2: csi2delta (deletion, cell growth assay) PMID:37787768
- pdb1: pdb1delta (deletion, cell viability assay) PMID:34984977
- tea4: tea4delta (deletion, cell growth assay) PMID:37787768
- mso1: mso1delta (deletion, cell growth assay) PMID:37787768
- tit1: tit1delta (deletion, cell growth assay) PMID:37787768
- SPBC460.04c: SPBC460.04cdelta (deletion, cell growth assay) PMID:37787768
- mpp6: mpp6delta (deletion, cell growth assay) PMID:37787768
- mtd1: mtd1delta (deletion, cell growth assay) PMID:37787768
- ncRNA.1343: ncRNA-1343delta (deletion, cell viability assay) PMID:34984977
- coq4: coq4delta (deletion, cell growth assay) PMID:37787768
- mms1: mms1delta (deletion, cell growth assay) PMID:37787768; mms1delta (deletion, cell growth assay) PMID:29162938
- ccc2: ccc2delta (deletion, cell growth assay) PMID:37787768
- hus5: hus5delta (deletion, cell growth assay) PMID:37787768; hus5delta (deletion, cell growth assay) PMID:29162938
- trm5 (tRNA (guanine) methyltransferase Trm5): trm5delta (deletion, cell growth assay) PMID:37787768
- rhp14: rhp14delta (deletion, cell growth assay) PMID:37787768
- duo1: duo1delta (deletion, cell growth assay) PMID:37787768
- ppi1: ppi1delta (deletion, cell viability assay) PMID:34984977
- put2: put2delta (deletion, cell growth assay) PMID:37787768
- dip1 (endocytosis protein Dip1): dip1delta (deletion, cell growth assay) PMID:37787768
- nup132: nup132delta (deletion, cell growth assay) PMID:37787768
- pfa5: pfa5delta (deletion, cell growth assay) PMID:37787768
- arg11: arg11delta (deletion, cell growth assay) PMID:37787768
- fsf1: fsf1delta (deletion, cell growth assay) PMID:37787768
- mug37: mug37delta (deletion, cell growth assay) PMID:37787768
- sec65: sec65delta (deletion, cell growth assay) PMID:37787768
- his6: his6delta (deletion, cell growth assay) PMID:37787768
- dep1 (Rpd3L histone deacetylase complex subunit, Sds3-like family protein Dep1): dep1delta (deletion, cell growth assay) PMID:37787768
- kgd2: kgd2delta (deletion, cell growth assay) PMID:37787768
- arg1: arg1delta (deletion, cell growth assay) PMID:37787768
- dld2: dld2delta (deletion, cell growth assay) PMID:37787768
- arb1: arb1delta (deletion, cell growth assay) PMID:37787768
- rpl2402: rpl2402delta (deletion, cell growth assay) PMID:37787768
- SPOM_SPBC23G7.10C: SPBC23G7.10cdelta (deletion, cell growth assay) PMID:37787768
- sdg1: sdg1delta (deletion, cell growth assay) PMID:37787768
- bqt3: bqt3delta (deletion, cell growth assay) PMID:37787768
- mbx1: mbx1delta (deletion, cell growth assay) PMID:37787768
- moc3: moc3delta (deletion, cell growth assay) PMID:34984977
- SPOM_SPCC594.04C: SPCC594.04cdelta (deletion, cell growth assay) PMID:37787768
- med13: med13delta (deletion, cell growth assay) PMID:37787768
- elp5: elp5delta (deletion, cell growth assay) PMID:37787768
- tom7: tom7delta (deletion, cell growth assay) PMID:37787768
- ssu72: ssu72delta (deletion, cell growth assay) PMID:37787768
- scs7: scs7delta (deletion, cell growth assay) PMID:37787768
- pfl3 (DIPSY family glycoprotein): pfl3delta (deletion, cell growth assay) PMID:37787768
- ash2: ash2delta (deletion, cell growth assay) PMID:37787768
- rsc1: rsc1delta (deletion, cell growth assay) PMID:37787768; rsc1delta (deletion, cell growth assay) PMID:18622392
- arp6: arp6delta (deletion, cell growth assay) PMID:37787768
- ppr10: ppr10delta (deletion, cell growth assay) PMID:37787768
- dnt1: dnt1delta (deletion, cell growth assay) PMID:37787768
- coq7: coq7delta (deletion, cell growth assay) PMID:37787768
- ubp14: ubp14delta (deletion, cell growth assay) PMID:37787768
- leu1: leu1delta (deletion, cell growth assay) PMID:37787768
- pds5: pds5delta (deletion, cell growth assay) PMID:37787768
- rhn1: rhn1delta (deletion, cell growth assay) PMID:37787768; rhn1delta (deletion, cell growth assay) PMID:29162938
- SPOM_SPAC694.02: SPAC694.02delta (deletion, cell growth assay) PMID:34984977; SPAC694.02delta (deletion, cell growth assay) PMID:37787768
- pom1: pom1delta (deletion, cell growth assay) PMID:37787768
- mug70: mug70delta (deletion, cell growth assay) PMID:37787768
- cwf18: cwf18delta (deletion, cell growth assay) PMID:37787768
- vps45: vps45delta (deletion, cell growth assay) PMID:37787768
- cox19: cox19delta (deletion, cell growth assay) PMID:37787768
- srp40: srp40delta (deletion, cell growth assay) PMID:37787768
- pmt3: pmt3delta (deletion, cell growth assay) PMID:37787768; pmt3delta (deletion, cell growth assay) PMID:29162938
- wsc1: wsc1delta (deletion, cell growth assay) PMID:37787768
- mcs4: mcs4delta (deletion, cell growth assay) PMID:37787768
- dpc13: dpc13delta (deletion, cell growth assay) PMID:37787768
- nvj2: nvj2delta (deletion, cell growth assay) PMID:37787768
- ies6 (Ino80 complex subunit Les6): ies6delta (deletion, cell growth assay) PMID:37787768
- sip1: sip1delta (deletion, cell growth assay) PMID:37787768
- SPOM_SPCC4F11.03C: SPCC4F11.03cdelta (deletion, cell growth assay) PMID:37787768
- rpl2702: rpl2702delta (deletion, cell growth assay) PMID:37787768
- rpl2301: rpl2301delta (deletion, cell growth assay) PMID:37787768
- iss10: iss10delta (deletion, cell growth assay) PMID:37787768
- php3: php3delta (deletion, cell growth assay) PMID:34984977; php3delta (deletion, cell growth assay) PMID:37787768
- sec67: sec67delta (deletion, cell growth assay) PMID:37787768
- rps602: rps602delta (deletion, cell growth assay) PMID:37787768
- cho1: cho1delta (deletion, cell growth assay) PMID:37787768
- abz2: abz2delta (deletion, cell growth assay) PMID:37787768
- SPOM_SPBC18E5.08: SPBC18E5.08delta (deletion, cell growth assay) PMID:37787768
- csk1: csk1delta (deletion, cell growth assay) PMID:37787768
- elp4: elp4delta (deletion, cell growth assay) PMID:37787768
- SPOM_SPAC1783.01: SPAC1783.01delta (deletion, cell growth assay) PMID:37787768
- png1: png1delta (deletion, cell growth assay) PMID:37787768; png1delta (deletion, cell growth assay) PMID:29162938
- tfb6: tfb6delta (deletion, cell growth assay) PMID:37787768
- smd3: smd3delta (deletion, cell growth assay) PMID:37787768
- rdi1: rdi1delta (deletion, cell growth assay) PMID:37787768
- ubc6: ubc6delta (deletion, cell growth assay) PMID:37787768
- gar2: gar2delta (deletion, cell growth assay) PMID:37787768
- rpl1502: rpl1502delta (deletion, cell growth assay) PMID:37787768
- kri1: kri1delta (deletion, cell growth assay) PMID:37787768
- nmt1: nmt1delta (deletion, cell growth assay) PMID:37787768
- met10: met10delta (deletion, cell growth assay) PMID:37787768
- ade2: ade2delta (deletion, cell growth assay) PMID:37787768
- gmh5 (alpha-1,2-galactosyltransferase): gmh5delta (deletion, cell growth assay) PMID:37787768
- csx1 (RNA-binding protein Csx1): csx1delta (deletion, cell growth assay) PMID:37787768
- nrm1: nrm1delta (deletion, cell growth assay) PMID:37787768
- air1: air1delta (deletion, cell growth assay) PMID:37787768
- tam6 (protein tam6): dmo2delta (deletion, cell growth assay) PMID:37787768
- cwf21: cwf21delta (deletion, cell growth assay) PMID:37787768
- btf3: btf3delta (deletion, cell growth assay) PMID:37787768
- mtf2: mtf2delta (deletion, cell growth assay) PMID:37787768
- ght5: ght5delta (deletion, cell growth assay) PMID:37787768
- sul1: sul1delta (deletion, cell growth assay) PMID:37787768
- arb2: arb2delta (deletion, cell growth assay) PMID:37787768
- nfs1: nfs1delta (deletion, cell growth assay) PMID:37787768
- spc19 (DASH complex subunit Spc19): spc19delta (deletion, cell growth assay) PMID:37787768
- swd3: swd3delta (deletion, cell growth assay) PMID:37787768
- atp25: atp25delta (deletion, cell growth assay) PMID:37787768; atp25delta (deletion, cell growth assay) PMID:29162938
- coq5: coq5delta (deletion, cell growth assay) PMID:37787768
- rps1201: rps1201delta (deletion, cell growth assay) PMID:37787768
- saf1: saf1delta (deletion, cell growth assay) PMID:37787768
- mug72: mug72delta (deletion, cell growth assay) PMID:37787768
- msd1: msd1delta (deletion, cell growth assay) PMID:37787768
- nem2: nem2delta (deletion, cell growth assay) PMID:37787768
- rpl1201: rpl1201delta (deletion, cell growth assay) PMID:37787768
- cum1: cum1delta (deletion, cell growth assay) PMID:37787768
- hmo1 (upstream binding transcription factor, RNA polymerase I specific, Hmo1): hmo1delta (deletion, cell growth assay) PMID:37787768
- rsa1: rsa1delta (deletion, cell growth assay) PMID:37787768
- pbi2: pbi2delta (deletion, cell growth assay) PMID:37787768
- alp31: alp31delta (deletion, cell growth assay) PMID:37787768
- tho5: tho5delta (deletion, cell growth assay) PMID:37787768
- SPOM_SPCC417.16: SPCC417.16delta (deletion, cell growth assay) PMID:37787768
- uri1: uri1delta (deletion, cell growth assay) PMID:37787768
- ade4: ade4delta (deletion, cell growth assay) PMID:37787768
- wis1: wis1delta (deletion, cell growth assay) PMID:34984977; wis1delta (deletion, cell growth assay) PMID:37787768
- ies2: ies2delta (deletion, cell growth assay) PMID:37787768
- pcc1: pcc1delta (deletion, cell growth assay) PMID:37787768
- elf1: elf1delta (deletion, cell growth assay) PMID:37787768
- vps17 (retromer complex subunit Vps17): vps17delta (deletion, cell growth assay) PMID:37787768
- coq11: coq11delta (deletion, cell growth assay) PMID:37787768
- uap1: uap1delta (deletion, cell growth assay) PMID:37787768
- rad51: rad51delta (deletion, cell growth assay) PMID:37787768
- swc2: swc2delta (deletion, cell growth assay) PMID:37787768
- cdc73: cdc73delta (deletion, cell growth assay) PMID:37787768
- SPOM_SPAC3H1.08C: SPAC3H1.08cdelta (deletion, cell growth assay) PMID:34984977
- vps1301: vps1301delta (deletion, cell growth assay) PMID:37787768
- rpl1902: rpl1902delta (deletion, cell growth assay) PMID:37787768
- ppr3: ppr3delta (deletion, cell growth assay) PMID:37787768
- lsc1: lsc1delta (deletion, cell growth assay) PMID:37787768
- atp11: atp11delta (deletion, cell growth assay) PMID:37787768
- erm1: erm1delta (deletion, cell growth assay) PMID:34984977; erm1delta (deletion, cell growth assay) PMID:37787768
- ker1: ker1delta (deletion, cell growth assay) PMID:29162938
- nab2: nab2delta (deletion, cell growth assay) PMID:37787768
- cyc1: cyc1delta (deletion, cell growth assay) PMID:37787768
- rpl702: rpl702delta (deletion, cell growth assay) PMID:37787768
- rdl2: rdl2delta (deletion, cell growth assay) PMID:34984977
- vms1: vms1delta (deletion, cell growth assay) PMID:37787768
- prp4: prp4-73 (amino_acid_mutation, Not assayed or wild type, cell growth assay) PMID:29162938
- pxr1: pxr1delta (deletion, cell growth assay) PMID:37787768
- SPOM_SPAC1039.08: soa1delta (deletion, cell growth assay) PMID:37787768
- sod2: sod2delta (deletion, cell growth assay) PMID:37787768
- adn2: adn2delta (deletion, cell growth assay) PMID:37787768
- kin1: kin1delta (deletion, cell growth assay) PMID:37787768
- iec3: iec3delta (deletion, cell growth assay) PMID:37787768
- spt6: spt6-1 (partial_amino_acid_deletion, Not assayed or wild type, cell growth assay) PMID:21844224
- ura5: ura5delta (deletion, cell growth assay) PMID:37787768
- cbf11: cbf11delta (deletion, cell growth assay) PMID:37787768
- aut12: mon1delta (deletion, cell growth assay) PMID:34984977
- SPOM_SPAC9G1.07 (Schizosaccharomyces specific protein): SPAC9G1.07delta (deletion, cell growth assay) PMID:37787768
- ath1: ath1delta (deletion, cell growth assay) PMID:37787768
- nop52: nop52delta (deletion, cell growth assay) PMID:37787768; nop52delta (deletion, cell growth assay) PMID:29162938
- cwf14: cwf14delta (deletion, cell growth assay) PMID:37787768; cwf14delta (deletion, cell growth assay) PMID:29162938
- sno1 (glutamine aminotransferase subunit): sno1delta (deletion, cell growth assay) PMID:37787768
- shm1: shm1delta (deletion, cell growth assay) PMID:37787768
- mot2: mot2delta (deletion, cell growth assay) PMID:37787768
- nht1: nht1delta (deletion, cell growth assay) PMID:37787768
- coq6: coq6delta (deletion, cell growth assay) PMID:37787768
- his5: his5delta (deletion, cell growth assay) PMID:37787768
- lip2: lip2delta (deletion, cell growth assay) PMID:37787768
- ogm1: ogm1delta (deletion, cell growth assay) PMID:37787768; ogm1delta (deletion, cell growth assay) PMID:29162938
- eme1: eme1delta (deletion, cell growth assay) PMID:37787768
- coa2: coa2delta (deletion, cell growth assay) PMID:37787768
- win1: win1delta (deletion, cell growth assay) PMID:37787768
- mph1: mph1delta (deletion, cell growth assay) PMID:37787768
- pre9: pre9delta (deletion, cell growth assay) PMID:37787768
- mid2: mid2delta (deletion, cell growth assay) PMID:37787768
- hob3: hob3delta (deletion, cell growth assay) PMID:37787768
- rps2402: rps2402delta (deletion, cell growth assay) PMID:34984977
- dbp7: dbp7delta (deletion, cell growth assay) PMID:37787768
- idh1: idh1delta (deletion, cell growth assay) PMID:37787768
- mde4: mde4delta (deletion, cell growth assay) PMID:37787768
- dph4: dph4delta (deletion, cell growth assay) PMID:37787768
- nxt3: nxt3delta (deletion, cell growth assay) PMID:37787768
- ptc4: ptc4delta (deletion, cell growth assay) PMID:37787768
- knh4: knh4delta (deletion, cell growth assay) PMID:37787768
- rps2601: rps2601delta (deletion, cell growth assay) PMID:37787768
- SPOM_SPBC365.16: SPBC365.16delta (deletion, cell growth assay) PMID:37787768
- swc3 (Swr1 complex histone chaperone module subunit Swc3): swc3delta (deletion, cell growth assay) PMID:37787768
- ngg1: ngg1delta (deletion, cell growth assay) PMID:37787768
- grx5: grx5delta (deletion, cell growth assay) PMID:37787768
- ppr5: ppr5delta (deletion, cell growth assay) PMID:37787768
- SPOM_SPBC18E5.14C: SPBC18E5.14cdelta (deletion, cell growth assay) PMID:37787768
- red1: red1delta (deletion, cell growth assay) PMID:37787768
- sds23: sds23delta (deletion, cell growth assay) PMID:37787768
- scd2: scd2delta (deletion, cell growth assay) PMID:37787768
- SPOM_SPBC16H5.08C: SPBC16H5.08cdelta (deletion, cell growth assay) PMID:37787768
- rpl1101: rpl1101delta (deletion, cell growth assay) PMID:37787768
- uba2: uba2delta (deletion, cell growth assay) PMID:37787768; uba2delta (deletion, cell growth assay) PMID:29162938
- cmp7: cmp7delta (deletion, cell growth assay) PMID:37787768
- slm9: slm9delta (deletion, cell growth assay) PMID:37787768
- rpl42: rpl42delta (deletion, cell growth assay) PMID:29162938
- nup61: nup61delta (deletion, cell growth assay) PMID:37787768
- raf1: raf1delta (deletion, cell growth assay) PMID:37787768
- coq12: coq12delta (deletion, cell growth assay) PMID:37787768
- bub1: bub1delta (deletion, cell growth assay) PMID:37787768
- ade8 (adenylosuccinate lyase Ade8): ade8delta (deletion, cell growth assay) PMID:37787768
- SPOM_SPAC227.17C (uncharacterized protein): rea1delta (deletion, cell growth assay) PMID:34984977; rea1delta (deletion, cell growth assay) PMID:37787768
- kgd1: kgd1delta (deletion, cell growth assay) PMID:34984977; kgd1delta (deletion, cell growth assay) PMID:37787768
- adn3: adn3delta (deletion, cell growth assay) PMID:37787768
- nat2: nat2delta (deletion, cell growth assay) PMID:37787768
- myp2: myp2delta (deletion, cell growth assay) PMID:37787768
- pfd4: pfd4delta (deletion, cell growth assay) PMID:37787768
- arp8: arp8delta (deletion, cell growth assay) PMID:37787768
- cid14: cid14delta (deletion, cell growth assay) PMID:37787768
- dss1: dss1delta (deletion, cell growth assay) PMID:37787768
- abo1: abo1delta (deletion, cell growth assay) PMID:37787768
- SPOM_SPBC4.02C: SPBC4.02cdelta (deletion, cell growth assay) PMID:37787768
- pfd3: pfd3delta (deletion, cell growth assay) PMID:37787768
- cms1: cms1delta (deletion, cell growth assay) PMID:37787768
- alg5: alg5delta (deletion, cell growth assay) PMID:37787768
- thi1: thi1delta (deletion, cell growth assay) PMID:37787768
- bcs1: bcs1delta (deletion, cell growth assay) PMID:37787768
- med18: med18delta (deletion, cell growth assay) PMID:37787768
- hal4: hal4delta (deletion, cell growth assay) PMID:37787768
- lys1: lys1delta (deletion, cell growth assay) PMID:37787768
- arp42: arp42delta (deletion, cell growth assay) PMID:37787768; arp42delta (deletion, cell growth assay) PMID:18622392
- npp106: npp106delta (deletion, cell growth assay) PMID:37787768; npp106delta (deletion, cell growth assay) PMID:29162938
- tpp1: tpp1delta (deletion, cell growth assay) PMID:34984977; tpp1delta (deletion, cell growth assay) PMID:37787768
- omh6: omh6delta (deletion, cell growth assay) PMID:37787768
- SPOM_SPCC1840.07C: SPCC1840.07cdelta (deletion, cell growth assay) PMID:37787768
- vps8: vps8delta (deletion, cell growth assay) PMID:37787768
- trm61: trm61delta (deletion, cell growth assay) PMID:37787768
- ctp1: ctp1delta (deletion, cell growth assay) PMID:37787768
- tea2: tea2delta (deletion, cell growth assay) PMID:37787768
- pit1: pit1delta (deletion, cell growth assay) PMID:37787768
- mae2: mae2delta (deletion, cell growth assay) PMID:29162938
- sgf73: sgf73delta (deletion, cell growth assay) PMID:37787768
- tip1: tip1delta (deletion, cell growth assay) PMID:37787768
- med6: med6delta (deletion, cell growth assay) PMID:37787768
- inv2: inv2delta (deletion, cell growth assay) PMID:37787768
- tpr1: tpr1delta (deletion, cell growth assay) PMID:29162938
- atp15: atp15delta (deletion, cell growth assay) PMID:37787768
- SPOM_SPNCRNA.941: SPNCRNA.236delta145-922 (partial_nucleotide_deletion, cell growth assay) PMID:34984977
- sce3: sce3delta (deletion, cell growth assay) PMID:34984977
- dbl6: dbl6delta (deletion, cell growth assay) PMID:37787768
- cox4: cox4delta (deletion, cell growth assay) PMID:37787768
- bqt4: bqt4delta (deletion, cell growth assay) PMID:37787768
- pek1: pek1delta (deletion, cell viability assay) PMID:34984977; pek1delta (deletion, cell growth assay) PMID:37787768
- srb11: srb11delta (deletion, cell growth assay) PMID:37787768
- duf89: duf89delta (deletion, cell viability assay) PMID:34984977
- alg3: alg3delta (deletion, cell growth assay) PMID:37787768
- SPOM_SPBC685.08: SPBC685.08delta (deletion, cell growth assay) PMID:37787768
- ypa1: ypa1delta (deletion, cell growth assay) PMID:37787768
